# MAPRE2

Organism: Homo sapiens
Source: miEAA, NPInter mature

microRNAs (103):
hsa-miR-3681-3p hsa-miR-302c-3p hsa-miR-582-3p hsa-miR-548u hsa-miR-4328 hsa-miR-636 hsa-miR-181d-5p hsa-miR-330-3p hsa-miR-527 hsa-miR-548d-3p hsa-miR-125b-2-3p hsa-miR-29b-2-5p hsa-miR-379-3p hsa-miR-607 hsa-miR-1267 hsa-miR-16-2-3p hsa-miR-411-3p hsa-miR-302a-3p hsa-miR-512-3p hsa-miR-615-3p hsa-miR-1827 hsa-miR-192-3p hsa-miR-302b-3p hsa-miR-374b-3p hsa-miR-23c
hsa-miR-2054 hsa-miR-29b-1-5p hsa-miR-940 hsa-miR-650 hsa-miR-4289 hsa-miR-4270 hsa-miR-664a-3p hsa-miR-548w hsa-miR-372-3p hsa-miR-3148 hsa-miR-6835-3p hsa-miR-509-3p hsa-miR-181b-5p hsa-miR-4275 hsa-miR-181c-3p hsa-miR-338-3p hsa-miR-1253 hsa-miR-128-3p hsa-miR-518a-3p hsa-miR-548h-5p hsa-miR-455-3p hsa-miR-890 hsa-miR-489-3p hsa-miR-548a-3p hsa-miR-640
hsa-miR-374a-3p hsa-miR-1257 hsa-miR-216a-3p hsa-miR-29c-3p hsa-miR-141-3p hsa-miR-544a hsa-miR-21-3p hsa-miR-4306 hsa-miR-548f-3p hsa-miR-559 hsa-miR-583 hsa-miR-373-3p hsa-miR-1288-3p hsa-miR-3133 hsa-miR-23a-3p hsa-miR-410-3p hsa-miR-365a-3p hsa-miR-302d-3p hsa-miR-224-3p hsa-miR-195-3p hsa-miR-548i hsa-miR-4262 hsa-miR-509-3-5p hsa-miR-548a-5p hsa-miR-340-3p
hsa-miR-142-3p hsa-miR-3125 hsa-miR-130a-3p hsa-miR-3074-3p hsa-miR-548c-3p hsa-miR-499a-3p hsa-miR-644a hsa-miR-3202 hsa-miR-4644 hsa-miR-3163 hsa-miR-185-3p hsa-miR-186-3p hsa-miR-548b-3p hsa-miR-4302 hsa-miR-196a-3p hsa-miR-4260 hsa-miR-548e-3p hsa-miR-759 hsa-miR-203a-3p hsa-miR-1269a hsa-miR-181a-3p hsa-miR-548j-5p hsa-miR-765 hsa-miR-323b-3p hsa-miR-23b-3p
hsa-miR-200a-3p hsa-miR-449c-3p hsa-miR-29a-3p
